negative regulation of mRNA modification
Mus musculus, Gene Ontology annotations

Any process that decreases the rate, frequency, or extent of the covalent alteration of one or more nucleotides within an mRNA molecule to produce an mRNA molecule with a sequence that differs from that coded genetically.

Identifier: GO:0090367
Parent terms: is a regulation of mRNA modification; is a negative regulation of mRNA metabolic process
Regulates: negatively regulates mRNA modification
Aspect: biological process
Evidence codes: IEA electronic annotation; ISO sequence orthology

Genes annotated directly (4):
- Adarb2 (adenosine deaminase, RNA-specific, B2): involved in, IEA; ISO
- Bag4 (BCL2-associated athanogene 4): involved in, ISO
- Hnrnpc (heterogeneous nuclear ribonucleoprotein C): involved in, ISO
- Syncrip (synaptotagmin binding, cytoplasmic RNA interacting protein): involved in, ISO
